Organism: Mus musculus
Source: Alliance of Genome Resources curated wild-type expression
Aspect: anatomical structure

Genes expressed here (318):
- A2m (alpha-2-macroglobulin): (TS23, RNA in situ) PMID:21267068
- Aadac: (TS23, RNA in situ) PMID:21267068
- Aadat: (TS23, RNA in situ) PMID:21267068
- Aatf: (TS23, RNA in situ) PMID:21267068
- Abcb6: (TS23, RNA in situ) PMID:21267068
- Abcg4: (TS23, RNA in situ) PMID:21267068
- Acadvl (acyl-Coenzyme A dehydrogenase, very long chain): (TS23, RNA in situ) PMID:21267068
- Acat2: (TS23, RNA in situ) PMID:21267068
- Acbd4: (TS23, RNA in situ) PMID:21267068
- Acot1: (TS23, RNA in situ) PMID:21267068
- Acot4: (TS23, RNA in situ) PMID:21267068
- Acp1: (TS23, RNA in situ) PMID:21267068
- Acsl1: (TS23, RNA in situ) PMID:21267068
- Acss2: (TS23, RNA in situ) PMID:21267068
- Actrt2: (TS23, RNA in situ) PMID:21267068
- Add2: (TS23, RNA in situ) PMID:21267068
- Adgrg1: (TS23, RNA in situ) PMID:21267068
- Adk (adenosine kinase): (TS23, RNA in situ) PMID:21267068
- Adrb2: (TS23, RNA in situ) PMID:21267068
- Afm: (TS23, RNA in situ) PMID:21267068
- Afp: (TS23, RNA in situ) PMID:21267068
- Ak2: (TS23, RNA in situ) PMID:21267068
- Akr1c13: (TS23, RNA in situ) PMID:21267068
- Akr1c6 (aldo-keto reductase family 1, member C6): (TS23, RNA in situ) PMID:21267068
- Aldh8a1: (TS23, RNA in situ) PMID:21267068
- Aldob (aldolase B, fructose-bisphosphate): (TS23, RNA in situ) PMID:21267068
- Ampd3: (TS23, RNA in situ) PMID:21267068
- Apeh: (TS23, RNA in situ) PMID:21267068
- Apoa2: (TS23, RNA in situ) PMID:21267068
- Apoc2: (TS23, RNA in situ) PMID:21267068
- Apof: (TS23, RNA in situ) PMID:21267068
- Apoh: (TS23, RNA in situ) PMID:21267068
- Apom: (TS23, RNA in situ) PMID:21267068
- Aqp1: (TS23, RNA in situ) PMID:21267068
- Arg1: (TS23, RNA in situ) PMID:21267068
- Arhgap24: (TS23, RNA in situ) PMID:21267068
- Arl5a: (TS23, RNA in situ) PMID:21267068
- Arrb1: (TS23, RNA in situ) PMID:21267068
- Asf1b: (TS23, RNA in situ) PMID:21267068
- Atl2: (TS23, RNA in situ) PMID:21267068
- Atp1b2: (TS23, RNA in situ) PMID:21267068
- Atp2b4: (TS23, RNA in situ) PMID:21267068
- Atp5if1: (TS23, RNA in situ) PMID:21267068
- Atp5me: (TS23, RNA in situ) PMID:21267068
- Aunip: (TS23, RNA in situ) PMID:21267068
- Bcap29 (B cell receptor associated protein 29): (TS23, RNA in situ) PMID:21267068
- Bdh1: (TS23, RNA in situ) PMID:21267068
- Bhmt: (TS23, RNA in situ) PMID:21267068
- Btnl10 (butyrophilin-like 10): (TS23, RNA in situ) PMID:21267068
- Bub1b: (TS23, RNA in situ) PMID:21267068
- C1galt1: (TS23, RNA in situ) PMID:21267068
- C1s1: (TS23, RNA in situ) PMID:21267068
- C3: (TS23, RNA in situ) PMID:21267068
- C8a: (TS23, RNA in situ) PMID:21267068
- C9: (TS23, RNA in situ) PMID:21267068
- Ca2: (TS23, RNA in situ) PMID:21267068
- Ccnf: (TS23, RNA in situ) PMID:21267068
- Cd82 (CD82 antigen): (TS23, RNA in situ) PMID:21267068
- Cdca7l: (TS23, RNA in situ) PMID:21267068
- Cenpo: (TS23, RNA in situ) PMID:21267068
- Ces2b: (TS23, RNA in situ) PMID:21267068
- Ces2e: (TS23, RNA in situ) PMID:21267068
- Cfb: (TS23, RNA in situ) PMID:21267068
- Chchd3: (TS23, RNA in situ) PMID:21267068
- Chmp2a: (TS23, RNA in situ) PMID:21267068
- Ciapin1: (TS23, RNA in situ) PMID:21267068
- Cisd1: (TS23, RNA in situ) PMID:21267068
- Clca3a2: (TS23, RNA in situ) PMID:21267068
- Clec2e: (TS23, RNA in situ) PMID:21267068
- Clec4f: (TS23, RNA in situ) PMID:21267068
- Cmas: (TS23, RNA in situ) PMID:21267068
- Cttnbp2nl: (TS23, RNA in situ) PMID:21267068
- Cycs: (TS23, RNA in situ) PMID:21267068
- Cyp2a5: (TS23, RNA in situ) PMID:21267068
- Cyp2c37 (cytochrome P450, family 2. subfamily c, polypeptide 37): (TS23, RNA in situ) PMID:21267068
- Cyp2d10: (TS23, RNA in situ) PMID:21267068
- Cyp2d9: (TS23, RNA in situ) PMID:21267068
- Dazap2: (TS23, RNA in situ) PMID:21267068
- Dcun1d5: (TS23, RNA in situ) PMID:21267068
- Ddhd1: (TS23, RNA in situ) PMID:21267068
- Dhcr24: (TS23, RNA in situ) PMID:21267068
- Dhrs11: (TS23, RNA in situ) PMID:21267068
- Dmtn: (TS23, RNA in situ) PMID:21267068
- Dph2: (TS23, RNA in situ) PMID:21267068
- E2f4: (TS23, RNA in situ) PMID:21267068
- Ebp: (TS23, RNA in situ) PMID:21267068
- Ehbp1l1: (TS23, RNA in situ) PMID:21267068
- Eif2b1: (TS23, RNA in situ) PMID:21267068
- Eif2s1: (TS23, RNA in situ) PMID:21267068
- Ell: (TS24, RNA in situ) PMID:9037066
- Emb: (TS23, RNA in situ) PMID:21267068
- Endog: (TS23, RNA in situ) PMID:21267068
- Evi5: (TS23, RNA in situ) PMID:21267068
- Exoc6: (TS23, RNA in situ) PMID:21267068
- Ezr: (TS23, RNA in situ) PMID:21267068
- F12: (TS23, RNA in situ) PMID:21267068
- F2: (TS23, RNA in situ) PMID:21267068
- F8a: (TS23, RNA in situ) PMID:21267068
- Fabp5: (TS23, RNA in situ) PMID:21267068
- Fam111a: (TS23, RNA in situ) PMID:21267068
- Fastkd2 (FAST kinase domains 2): (TS23, RNA in situ) PMID:21267068
- Fga (fibrinogen alpha chain): (TS23, RNA in situ) PMID:21267068
- Frrs1: (TS23, RNA in situ) PMID:21267068
- Gcgr: (TS23, RNA in situ) PMID:21267068
- Gfm2 (G elongation factor, mitochondrial 2): (TS23, RNA in situ) PMID:21267068
- Gjb1: (TS23, RNA in situ) PMID:21267068
- Glyctk: (TS23, RNA in situ) PMID:21267068
- Gm5648: (TS23, RNA in situ) PMID:21267068
- Gmnn: (TS23, RNA in situ) PMID:21267068
- Gramd1a: (TS23, RNA in situ) PMID:21267068
- Grpel1: (TS23, RNA in situ) PMID:21267068
- Gstm1: (TS23, RNA in situ) PMID:21267068
- Gstp3: (TS23, RNA in situ) PMID:21267068
- Gtf2h5: (TS23, RNA in situ) PMID:21267068
- Gucd1: (TS23, RNA in situ) PMID:21267068
- Gulo: (TS23, RNA in situ) PMID:21267068
- Gypc: (TS23, RNA in situ) PMID:21267068
- H1f6: (TS23, RNA in situ) PMID:21267068
- H2-T13: (TS23, RNA in situ) PMID:21267068
- Haus1: (TS23, RNA in situ) PMID:21267068
- Hbb-b2: (TS23, RNA in situ) PMID:21267068
- Hbq1a: (TS23, RNA in situ) PMID:21267068
- Hbq1b: (TS23, RNA in situ) PMID:21267068
- Hdgf: (TS23, RNA in situ) PMID:21267068
- Hip1r: (TS23, RNA in situ) PMID:21267068
- Hkdc1: (TS23, RNA in situ) PMID:21267068
- Hmbs: (TS23, RNA in situ) PMID:21267068
- Hmga1: (TS23, RNA in situ) PMID:21267068
- Hmga1b: (TS23, RNA in situ) PMID:21267068
- Hmgb2 (high mobility group box 2): (TS23, RNA in situ) PMID:21267068
- Hp (haptoglobin): (TS23, RNA in situ) PMID:21267068
- Hprt1: (TS23, RNA in situ) PMID:21267068
- Hsd17b2: (TS23, RNA in situ) PMID:21267068
- Hsp90aa1: (TS23, RNA in situ) PMID:21267068
- Iars1: (TS23, RNA in situ) PMID:21267068
- Idh3a: (TS23, RNA in situ) PMID:21267068
- Idi1: (TS23, RNA in situ) PMID:21267068
- Ifi30: (TS23, RNA in situ) PMID:21267068
- Ifngr1: (TS23, RNA in situ) PMID:21267068
- Inpp5b: (TS23, RNA in situ) PMID:21267068
- Insig1: (TS23, RNA in situ) PMID:21267068
- Ipo13: (TS23, RNA in situ) PMID:21267068
- Iqgap2: (TS23, RNA in situ) PMID:21267068
- Irag1: (TS23, RNA in situ) PMID:21267068
- Isg20: (TS23, RNA in situ) PMID:21267068
- Itga2b: (TS23, RNA in situ) PMID:21267068
- Jak2: (TS23, RNA in situ) PMID:21267068
- Kcnn4: (TS23, RNA in situ) PMID:21267068
- Kctd11: (TS23, RNA in situ) PMID:21267068
- Krt8: (TS23, RNA in situ) PMID:21267068
- Lactb2: (TS23, RNA in situ) PMID:21267068
- Lcn2: (TS23, RNA in situ) PMID:21267068
- Lect2: (TS23, RNA in situ) PMID:21267068
- Lgals3bp (lectin, galactoside-binding, soluble, 3 binding protein): (TS23, RNA in situ) PMID:21267068
- Lgals9: (TS23, RNA in situ) PMID:21267068
- Lipc: (TS23, RNA in situ) PMID:21267068
- Lmo2: (TS23, RNA in situ) PMID:21267068
- Lmtk3: (TS23, RNA in situ) PMID:21267068
- Lss: (TS23, RNA in situ) PMID:21267068
- Lyar: (TS23, RNA in situ) PMID:21267068
- M6pr: (TS23, RNA in situ) PMID:1319896; (TS21, RNA in situ) PMID:1319896
- Mak16: (TS23, RNA in situ) PMID:21267068
- Mapkapk3: (TS23, RNA in situ) PMID:21267068
- Mfsd2b (MFSD2 lysolipid transporter B, sphingolipid): (TS23, RNA in situ) PMID:21267068
- Mgll: (TS23, RNA in situ) PMID:21267068
- Mgst1: (TS23, RNA in situ) PMID:21267068
- Mgst3: (TS23, RNA in situ) PMID:21267068
- Micall2: (TS23, RNA in situ) PMID:21267068
- Mindy2: (TS23, RNA in situ) PMID:21267068
- Mir320: (TS23, RNA in situ) PMID:21267068
- Mir451a: (TS23, RNA in situ) PMID:21267068
- Mir453: (TS23, RNA in situ) PMID:21267068
- Mir501: (TS23, RNA in situ) PMID:21267068
- Mki67: (TS26, immunohistochemistry) PMID:16534625
- Mknk1: (TS23, RNA in situ) PMID:21267068
- Mllt3: (TS23, RNA in situ) PMID:21267068
- Mlxipl: (TS23, RNA in situ) PMID:21267068
- Mmd2: (TS23, RNA in situ) PMID:21267068
- Mrpl15: (TS23, RNA in situ) PMID:21267068
- Mrpl23: (TS23, RNA in situ) PMID:21267068
- Mrps30 (mitochondrial ribosomal protein S30): (TS23, RNA in situ) PMID:21267068
- Msmo1: (TS23, RNA in situ) PMID:21267068
- Mt1: (TS23, RNA in situ) PMID:21267068
- Mthfd1l (methylenetetrahydrofolate dehydrogenase (NADP+ dependent) 1-like): (TS23, RNA in situ) PMID:21267068
- Mtif2: (TS23, RNA in situ) PMID:21267068
- Mtpap: (TS23, RNA in situ) PMID:21267068
- Mtx1: (TS23, RNA in situ) PMID:21267068
- Myb: (TS23, RNA in situ) PMID:21267068
- Mybl2: (TS23, RNA in situ) PMID:21267068
- Nanp: (TS23, RNA in situ) PMID:21267068
- Narf (nuclear prelamin A recognition factor): (TS23, RNA in situ) PMID:21267068
- Ncapg2: (TS23, RNA in situ) PMID:21267068
- Nfs1: (TS23, RNA in situ) PMID:21267068
- Ngp: (TS23, RNA in situ) PMID:21267068
- Nipal3: (TS23, RNA in situ) PMID:21267068
- Noc4l: (TS23, RNA in situ) PMID:21267068
- Nop2: (TS23, RNA in situ) PMID:21267068
- Nrn1: (TS23, RNA in situ) PMID:21267068
- Nutf2: (TS23, RNA in situ) PMID:21267068
- Oma1: (TS23, RNA in situ) PMID:21267068
- Os9: (TS23, RNA in situ) PMID:21267068
- P2rx1: (TS23, RNA in situ) PMID:21267068
- Pabpc6 (poly(A) binding protein, cytoplasmic 6): (TS23, RNA in situ) PMID:21267068
- Pah: (TS23, RNA in situ) PMID:21267068
- Pak1ip1: (TS23, RNA in situ) PMID:21267068
- Pank1: (TS23, RNA in situ) PMID:21267068
- Pcbd1: (TS23, RNA in situ) PMID:21267068
- Pcnt: (TS26, RNA in situ) PMID:16534625
- Pcsk9: (TS23, RNA in situ) PMID:21267068
- Pcx: (TS23, RNA in situ) PMID:21267068
- Pdxk: (TS23, RNA in situ) PMID:21267068
- Pf4: (TS23, RNA in situ) PMID:21267068
- Pik3r1: (TS23, RNA in situ) PMID:21267068
- Pip4k2a: (TS23, RNA in situ) PMID:21267068
- Pklr: (TS23, RNA in situ) PMID:21267068
- Pla2g12b: (TS23, RNA in situ) PMID:21267068
- Pla2g5: (TS23, RNA in situ) PMID:21267068
- Plcxd2: (TS23, RNA in situ) PMID:21267068
- Pnpo: (TS23, RNA in situ) PMID:21267068
- Pola2: (TS23, RNA in situ) PMID:21267068
- Polr1d: (TS23, RNA in situ) PMID:21267068
- Ppbp (pro-platelet basic protein): (TS23, RNA in situ) PMID:21267068
- Ppm1h (protein phosphatase 1H (PP2C domain containing)): (TS23, RNA in situ) PMID:21267068
- Prcp: (TS23, RNA in situ) PMID:21267068
- Prkar2b: (TS23, RNA in situ) PMID:21267068
- Proc: (TS23, RNA in situ) PMID:21267068
- Psma1: (TS23, RNA in situ) PMID:21267068
- Ptbp3: (TS23, RNA in situ) PMID:21267068
- Ptdss2: (TS23, RNA in situ) PMID:21267068
- Pzp2: (TS23, RNA in situ) PMID:21267068
- R3hcc1l: (TS23, RNA in situ) PMID:21267068
- Rab5if (RAB5 interacting factor): (TS23, RNA in situ) PMID:21267068
- Ranbp10: (TS23, RNA in situ) PMID:21267068
- Rbp4: (TS23, RNA in situ) PMID:21267068
- Rcl1 (RNA terminal phosphate cyclase-like 1): (TS23, RNA in situ) PMID:21267068
- Rfx2: (TS23, RNA in situ) PMID:21267068
- Rgn: (TS23, RNA in situ) PMID:21267068
- Rhag: (TS23, RNA in situ) PMID:21267068
- Rhd: (TS23, RNA in situ) PMID:21267068
- Rlig1: (TS23, RNA in situ) PMID:21267068
- Rmc1: (TS23, RNA in situ) PMID:21267068
- Rnf181: (TS23, RNA in situ) PMID:21267068
- Rrm1: (TS23, RNA in situ) PMID:21267068
- S100a9: (TS23, RNA in situ) PMID:21267068
- Sc5d: (TS23, RNA in situ) PMID:21267068
- Scd1: (TS23, RNA in situ) PMID:21267068
- Scd3: (TS23, RNA in situ) PMID:21267068
- Sephs2 (selenophosphate synthetase 2): (TS23, RNA in situ) PMID:21267068
- Serpina10: (TS23, RNA in situ) PMID:21267068
- Serpina1c: (TS23, RNA in situ) PMID:21267068
- Serpina1d: (TS23, RNA in situ) PMID:21267068
- Serpina1e: (TS23, RNA in situ) PMID:21267068
- Serpinb10: (TS23, RNA in situ) PMID:21267068
- Serpinb1a: (TS23, RNA in situ) PMID:21267068
- Serpinb1c: (TS23, RNA in situ) PMID:21267068
- Serpinf2: (TS23, RNA in situ) PMID:21267068
- Slain2: (TS23, RNA in situ) PMID:21267068
- Slamf1: (TS23, RNA in situ) PMID:21267068
- Slc15a3: (TS23, RNA in situ) PMID:21267068
- Slc16a1: (TS23, RNA in situ) PMID:21267068
- Slc16a10: (TS23, RNA in situ) PMID:21267068
- Slc16a6: (TS23, RNA in situ) PMID:21267068
- Slc1a4: (TS25, immunohistochemistry) PMID:15631009; (TS27, immunohistochemistry) PMID:15631009; 1 more
- Slc22a4 (solute carrier family 22 (organic cation transporter), member 4): (TS23, RNA in situ) PMID:21267068
- Slc25a21 (solute carrier family 25 (mitochondrial oxodicarboxylate carrier), member 21): (TS23, RNA in situ) PMID:21267068
- Slc25a38: (TS23, RNA in situ) PMID:21267068
- Slc25a39: (TS23, RNA in situ) PMID:21267068
- Slc26a1: (TS23, RNA in situ) PMID:21267068
- Slc27a2: (TS23, RNA in situ) PMID:21267068
- Slc29a1: (TS23, RNA in situ) PMID:21267068
- Slc2a1: (TS23, RNA in situ) PMID:21267068
- Slc2a2 (solute carrier family 2 (facilitated glucose transporter), member 2): (TS23, RNA in situ) PMID:21267068
- Slc38a5: (TS23, RNA in situ) PMID:21267068
- Slc39a4: (TS23, RNA in situ) PMID:21267068
- Slc39a8: (TS23, RNA in situ) PMID:21267068
- Slc6a4 (solute carrier family 6 (neurotransmitter transporter, serotonin), member 4): (TS23, RNA in situ) PMID:21267068
- Smc2: (TS23, RNA in situ) PMID:21267068
- Snrpa1 (small nuclear ribonucleoprotein polypeptide A'): (TS23, RNA in situ) PMID:21267068
- Snx5: (TS23, RNA in situ) PMID:21267068
- Sowaha: (TS23, RNA in situ) PMID:21267068
- Spic: (TS23, RNA in situ) PMID:21267068
- Spink4: (TS23, RNA in situ) PMID:21267068
- Spp2: (TS23, RNA in situ) PMID:21267068
- Srgn: (TS23, RNA in situ) PMID:21267068
- Ssr4: (TS23, RNA in situ) PMID:21267068
- Stab2: (TS23, RNA in situ) PMID:21267068
- Stat5a (signal transducer and activator of transcription 5A): (TS23, RNA in situ) PMID:21267068
- Supt16: (TS23, RNA in situ) PMID:21267068
- Tcp11l2: (TS23, RNA in situ) PMID:21267068
- Tent5c: (TS23, RNA in situ) PMID:21267068
- Tfr2: (TS23, RNA in situ) PMID:21267068
- Tipin: (TS23, RNA in situ) PMID:21267068
- Tma16: (TS23, RNA in situ) PMID:21267068
- Tmem150a: (TS23, RNA in situ) PMID:21267068
- Tmem151b: (TS23, RNA in situ) PMID:21267068
- Tmem40: (TS23, RNA in situ) PMID:21267068
- Tnfrsf14: (TS23, RNA in situ) PMID:21267068
- Tnnc1: (TS23, RNA in situ) PMID:21267068
- Tonsl: (TS23, RNA in situ) PMID:21267068
- Tpr: (TS23, RNA in situ) PMID:21267068
- Treml1: (TS23, RNA in situ) PMID:21267068
- Trf: (TS23, RNA in situ) PMID:21267068
- Trim25: (TS23, RNA in situ) PMID:21267068
- Tspan33: (TS23, RNA in situ) PMID:21267068
- Ttc36: (TS23, RNA in situ) PMID:21267068
- Ttr: (TS23, RNA in situ) PMID:21267068
- Txnl4a: (TS23, RNA in situ) PMID:21267068
- Uba7: (TS23, RNA in situ) PMID:21267068
- Uchl5 (ubiquitin carboxyl-terminal esterase L5): (TS23, RNA in situ) PMID:21267068
- Ugt1a6b: (TS23, RNA in situ) PMID:21267068
- Ugt2b34: (TS23, RNA in situ) PMID:21267068
- Uhrf1: (TS23, RNA in situ) PMID:21267068
- Uqcr10: (TS23, RNA in situ) PMID:21267068
- Uroc1: (TS23, RNA in situ) PMID:21267068
- Vps37c: (TS23, RNA in situ) PMID:21267068
- Vtn: (TS23, RNA in situ) PMID:21267068
- Zc3hav1: (TS23, RNA in situ) PMID:21267068
- Zyx: (TS23, RNA in situ) PMID:21267068

Further genes annotated to more specific terms (127):
- Slc6a13 (solute carrier family 6 (neurotransmitter transporter, GABA), member 13)
- Nt5c3 (5'-nucleotidase, cytosolic III)
- Ambp (alpha 1 microglobulin/bikunin precursor)
- Anpep (alanyl aminopeptidase, membrane)
- Ubac1 (ubiquitin associated domain containing 1)
- Art4 (ADP-ribosyltransferase 4)
- Cd200r1 (CD200 receptor 1)
- Serpina1a (serine (or cysteine) peptidase inhibitor, clade A, member 1A)
- Ptgs1 (prostaglandin-endoperoxide synthase 1)
- Cacybp (calcyclin binding protein)
- Ces2g (carboxylesterase 2G)
- Dnajc12 (DnaJ heat shock protein family (Hsp40) member C12)
- Prim2 (DNA primase, p58 subunit)
- Alox5ap (arachidonate 5-lipoxygenase activating protein)
- Dgat2 (diacylglycerol O-acyltransferase 2)
- Fam180a (family with sequence similarity 180, member A)
- Hpx (hemopexin)
- Adi1 (acireductone dioxygenase 1)
- Itih1 (inter-alpha trypsin inhibitor, heavy chain 1)
- Parvb (parvin, beta)
- F2rl2 (coagulation factor II thrombin receptor like 2)
- Ninl (ninein-like)
- Ces1d (carboxylesterase 1D)
- 2810459M11Rik (RIKEN cDNA 2810459M11 gene)
- Rgcc (regulator of cell cycle)
- Mt2 (metallothionein 2)
- Cd47 (CD47 antigen (Rh-related antigen, integrin-associated signal transducer))
- Igfbp1 (insulin-like growth factor binding protein 1)
- Ghitm (growth hormone inducible transmembrane protein)
- Hspa4l (heat shock protein 4 like)
- Dennd4a (DENN domain containing 4A)
- Maob (monoamine oxidase B)
- Gclm (glutamate-cysteine ligase, modifier subunit)
- Tal1 (T cell acute lymphocytic leukemia 1)
- Bhmt2 (betaine-homocysteine methyltransferase 2)
- Ltf (lactotransferrin)
- Hemgn (hemogen)
- Serinc3 (serine incorporator 3)
- F5 (coagulation factor V)
- Isca1 (iron-sulfur cluster assembly 1)
- Spdl1 (spindle apparatus coiled-coil protein 1)
- Tars1 (threonyl-tRNA synthetase 1)
- Gdap2 (ganglioside-induced differentiation-associated-protein 2)
- Fggy (FGGY carbohydrate kinase domain containing)
- Gcat (glycine C-acetyltransferase (2-amino-3-ketobutyrate-coenzyme A ligase))
- Pigq (phosphatidylinositol glycan anchor biosynthesis, class Q)
- Kcnk6 (potassium inwardly-rectifying channel, subfamily K, member 6)
- Psph (phosphoserine phosphatase)
- Clec12a (C-type lectin domain family 12, member a)
- Tex2 (testis expressed gene 2)
- Slpi (secretory leukocyte peptidase inhibitor)
- Cxcl5 (C-X-C motif chemokine ligand 5)
- Elovl2 (ELOVL fatty acid elongase 2)
- Tm9sf2 (transmembrane 9 superfamily member 2)
- Gtf2e2 (general transcription factor II E, polypeptide 2 (beta subunit))
- Stxbp2 (syntaxin binding protein 2)
- Klkb1 (kallikrein B, plasma 1)
- Trpc6 (transient receptor potential cation channel, subfamily C, member 6)
- Gckr (glucokinase regulatory protein)
- Rpl8 (ribosomal protein L8)
- Unc119 (unc-119 lipid binding chaperone)
- Rcc2 (regulator of chromosome condensation 2)
- Acp5 (acid phosphatase 5, tartrate resistant)
- Samd14 (sterile alpha motif domain containing 14)
- Cyp2d13 (cytochrome P450, family 2, subfamily d, polypeptide 13)
- Paqr9 (progestin and adipoQ receptor family member IX)
- Cdca3 (cell division cycle associated 3)
- Steap3 (STEAP family member 3)
- Fkbp11 (FK506 binding protein 11)
- F11 (coagulation factor XI)
- Plac8 (placenta-specific 8)
- Amfr (autocrine motility factor receptor)
- C1qtnf12 (C1q and tumor necrosis factor related 12)
- Serpina1b (serine (or cysteine) preptidase inhibitor, clade A, member 1B)
- Ifi47 (interferon gamma inducible protein 47)
- Clp1 (CLP1, cleavage and polyadenylation factor I subunit)
- Alox12 (arachidonate 12-lipoxygenase)
- Apoe (apolipoprotein E)
- Mthfd1 (methylenetetrahydrofolate dehydrogenase (NADP+ dependent), methenyltetrahydrofolate cyclohydrolase, formyltetrahydrofolate synthase)
- Stom (stomatin)
- Phyh (phytanoyl-CoA hydroxylase)
- Xrcc6 (X-ray repair cross complementing 6)
- F13b (coagulation factor XIII, beta subunit)
- Slc1a5 (solute carrier family 1 (neutral amino acid transporter), member 5)
- Rassf6 (Ras association (RalGDS/AF-6) domain family member 6)
- F2rl3 (F2R like thrombin or trypsin receptor 3)
- Nudt19 (nudix hydrolase 19)
- Epb42 (erythrocyte membrane protein band 4.2)
- Cfp (complement factor properdin)
- Dapp1 (dual adaptor for phosphotyrosine and 3-phosphoinositides 1)
- Apoo (apolipoprotein O)
- Slc25a1 (solute carrier family 25 (mitochondrial carrier, citrate transporter), member 1)
- Copb2 (COPI coat complex subunit beta 2)
- Melk (maternal embryonic leucine zipper kinase)
- Kcnj5 (potassium inwardly-rectifying channel, subfamily J, member 5)
- Smim3 (small integral membrane protein 3)
- Rasa3 (RAS p21 protein activator 3)
- Timd2 (T cell immunoglobulin and mucin domain containing 2)
- Lbp (lipopolysaccharide binding protein)
- Spta1 (spectrin alpha, erythrocytic 1)
- Gpam (glycerol-3-phosphate acyltransferase, mitochondrial)
- Cdkn2d (cyclin dependent kinase inhibitor 2D)
- Cdr2 (cerebellar degeneration-related 2)
- Pter (phosphotriesterase related)
- U2af2 (U2 small nuclear ribonucleoprotein auxiliary factor (U2AF) 2)
- Dnajc22 (DnaJ heat shock protein family (Hsp40) member C22)
- Ndufaf4 (NADH:ubiquinone oxidoreductase complex assembly factor 4)
- Btk (Bruton agammaglobulinemia tyrosine kinase)
- Hpd (4-hydroxyphenylpyruvic acid dioxygenase)
- Gpd1 (glycerol-3-phosphate dehydrogenase 1 (soluble))
- Orc6 (origin recognition complex, subunit 6)
- Gnl3 (guanine nucleotide binding protein nucleolar 3)
- Pnp (purine-nucleoside phosphorylase)
- Slc41a3 (solute carrier family 41, member 3)
- Hgd (homogentisate 1, 2-dioxygenase)
- Psmc4 (proteasome (prosome, macropain) 26S subunit, ATPase, 4)
- Slc6a9 (solute carrier family 6 (neurotransmitter transporter, glycine), member 9)
- Gphr (golgi pH regulator)
- Ifnar2 (interferon (alpha and beta) receptor 2)
- Tfrc (transferrin receptor)
- Unkl (unkempt family like zinc finger)
- Nmnat3 (nicotinamide nucleotide adenylyltransferase 3)
- Hgfac (hepatocyte growth factor activator)
- Mrto4 (mRNA turnover 4, ribosome maturation factor)
- Txnrd2 (thioredoxin reductase 2)
- Sema4g (sema domain, immunoglobulin domain (Ig), transmembrane domain (TM) and short cytoplasmic domain, (semaphorin) 4G)
- Arl11 (ADP-ribosylation factor-like 11)

Structure: liver lobe
Identifier: EMAPA:18306
Parent terms: part of liver
Child terms with annotated genes: liver left lobe (135); liver right lobe (134)
